Organism: Pristionchus pacificus
Source: WormBase anatomy annotations

Genes expressed here (1):
- Ppa-sul-2: WBPaper00048552

Further genes annotated to more specific terms (1):
Ppa-tph-1

Structure: pharyngeal neuron
neuron of the pharyngeal nervous system.
Identifier: WBbt:0005439
Parent terms: is a neuron; is a pharyngeal cell; part of pharyngeal nervous system
Child terms with annotated genes: NSM (1)
